# Olig2 (oligodendrocyte transcription factor 2) (part 2 of 2)

Organism: Rattus norvegicus
Source: TFLink, small- and large-scale evidence

Targets, continued:
Pwwp2a Zfyve1 Fosb Atp11a Pex39 Rnft2 Tp53bp1 Pmm2 Dck Pgrmc2 Kctd19 Trim23 Inka1 Psma6 Odad4 Cd2bp2 Tube1 Atp1a3 Ccdc62 Usp21 Cdk14 Dgkb Hmox2 Dnajc16 Ap3b1
Cirbp Mat2a Rbm14 Hmcn1 Cpsf4 Tspan31 Cebpz Ctsk Kiaa0586 Rfc4 Cfap96 Fbxo45 Prex2 Mrpl38 Ncor1 Wdr24 Rab18 Ptpn18 Acsf3 Gtf3c2 Nav2 Tbp Hgh1 Ubn2 Serinc5
Cnot4 Sap30 Elovl1 Them6 Xpo6 Kdm5c Man1c1 Zscan20 Phyhipl Hpn C10h17orf75 Emilin1 Mettl14 Wdr55 Cog4 Tmem203 Phospho1 Rnf185 Pnisr Drgx Mtpn Ifi30 Otud7b Abhd5 Vkorc1
Ptprz1 Senp2 Acat1 Casr Epdr1 Dcn Mrpl10 Fem1b Psmg4 Prima1 Rgl2 Sdhd Mettl3 Dcaf8 Chd2 Ric8a Usp32 Trappc6a Commd10 Lsm5 Rrp7a Vps29 Tesk2 Rpf1 Tmem132a
Unc45a Rabgap1 Zmynd12 Txndc11 Socs2 Sec31b Med16 Cept1 Srrd Stag1 Mrps35 Cisd2 Dhdh Ahcyl2 Mcm5 Prpf38a Ccdc59 Tspyl4 Zkscan4 Nsun6 Sfxn5 Glcci1 Gpatch3 Ankrd26 Mob3b
Etfdh Rps12 Ano6 Foxd2 Cog8 Mark3 Mrps16 Dnm2 Ndufa10 Dazap2 Rab5if Nrarp Shisa2 Marchf5 Rerg Tmem222 Pus10 Mrpl24 Gne Polr2d Chp2 Calm3 Dcps Gmds Ptrhd1
Mgp Kctd18 Csgalnact2 Rhobtb3 Hnrnpul2 Ccin Pex6 Spg7 Dnah9 Golt1b Golgb1 Ap4b1 Hmbs Epha4 Pex2 Unkl Tmem267 Slc5a11 Nudc Mpc2 Bmp2k Chrnb4 Spry3 Nckap1 Dnajc18
Atp6v0d1 Prkrip1 Extl1 Mtfr1l Rsrc2 Cdc123 Pdcd7 Dcaf6 Ppan Fubp3 Gria4 Cenpl Nup88 Eif5a Sdhaf3 Psmb6 Mdp1 Pdgfra Dpy30 Arhgef6 Immt Mtmr12 Mrpl41 Pitpna Napg
Carm1 Ndrg1 Atp5pd Or10n1 Gadd45gip1 Celsr3 Amdhd2 Acin1 Srpra Atg3 Bcas2 Cops2 Utp14a Casp9 C8h11orf71 Rps19bp1 Rtl6 Phrf1 Mkrn3 Pygo2 Rps29 Zcrb1 Eid1 H2bc3 Atp5if1
Fam13b Myg1 Pex3 Cbx7 Xtbd1 Fbxl13 Trip13 Emx2 Clasp2 Arrdc2 Tars2 Atp6v0e1 Snrnp40 Ing4 Abcb6 Eps15 Tepsin Ndufaf8 Fxr2 Nans Calu Nop2 Polr3a Flnb Ndufb9
Ldhd Mospd2 Gabrg3 Klhl15 Uqcr10 Bag6 Nr2e1 Fbl Agps Dynlrb1 Nxn Rnf38 Tmem121 Klf10 Mob4 Pdgfc Actmap Nuf2 Pdhb Arf6 Fut7 Snrpb Atp9b Mtmr2 Flywch1
Dlx3 Cr1l Akap10 Nbn Ttc1 Dctn3 Gnaq Ywhaz Or3a1 Epha3 Ccdc112 Gadd45b Smyd2 Ube2q1 Kiaa1614 Itgb1bp1 Gng8 Gtf2h4 Aif1l Fitm2 Ttc8 Rragd Orc4 Esco2 Srsf10
Dnajc11 Rnf19b Pnma8b Plxna2 Trmt10c Rasip1 Rpl28l1 Usf3 Primpol Foxo6 Glyr1 Mcmbp Sorcs2 Jakmip2 Dtx2 Samtor Pard3 Zfp764l1 Sec23b Nol4l Gpx8 Cdc37 Mgrn1 Mapk8ip3 Idua
Fig4 Ercc2 Gdi1 Dock5 Shisa4 Mutyh Cox7a2l Dcaf4 Pgm2l1 Tmem101 Mrm3 Neb Mapk6 Vps28 Atoh8 Ccdc174 Jun Ppib Wdr70 Atp6v0e2 Nat10 Cwc22 Hnrnpa2b1 Abhd12 Dnah1
Vwc2l RT1-CE1 Malsu1 Jund Stub1 Ubl5 Usp36 Ssr4 Amn1 Zdhhc12 Slc16a8 Prrc2a Ano10 Pip5k1a Atg2a Setdb1 Chd8 Lrguk Rubcnl Sf3a1 Rnf31 Wdr7 Ak6 Emc1 Atic
Ift46 Ccni Hmox1 Cox7a2 Chac1 Znrf2 Mettl23 Dctpp1 Mgat2 Med6 Slc35f5 Rcn2 Ppif Mettl22 Luc7l2 Aldh3b1 Zbtb48 Pde12 Afap1 Sp2 Dach1 Tef Cfap52 Myl6 Tecr
Rps8 Cxcl9 Xpc Mbd1 Slc44a1 Lrrtm3 Asah1 Mtap Cited2 Maz Pnpla8 Arhgap33 Slc7a11 Tnfrsf11b Ppie Zbtb6 Zfp157 Bzw2 Cdca8 Emc10 Sgo1 Tbrg1 Fech Zfp667 Pcbp2
Dhrs7b Aimp2 Snapc5 Terf2 Sumf2 Wdr45b Cuedc2 Sgcb Mfng Neurod1 Tgfbr3 Per3 Dnajb7 Atpaf2 Smarcd1 Derl1 Gli1 Pcf11 Mcm6 Trim39 Gps2 Asic4 Mtm1 Ipo7 Pde4d
Uqcrb Unc5b Chmp2a Znrd1as1 Eif3e Ift38 Zfp322a Kcnab2 Tmx1 Mlf2 Pcdha11 Tcea2 Iws1 Radil Grn Creld2 Mknk2 Sdc2 Rngtt Vps72 Chek1 Ndn Tctn2 Dolk Traf3
Cers1 Tax1bp1 Nedd8 Cfap95 Ogg1 Gpr62 Zfp64 Klhl9 Stat4 Taldo1 Trh Polr1f Klhl29 Acly Elavl1 Ccdc17 Rab40b Snrnp27 Gmppa Gchfr Prkcsh Hace1 Celsr2 Lrrtm1 Rorb
Ube2s Nexn Saa4 Psip1 Dusp16 Plekhh3 Rpl13a Trib1 Atl3 Hexim1 Unc13b Glipr1l1 Stmn4 Slc66a2 Ddx19b Uqcrh Eif3g Cfap69 Lgi4 Cyp1a1 Zfp251 Tvp23b Cox4i1 Nipsnap2 Elapor1
Abcf3 Soat1 Mypop Aldh3a2 Ggct Ubc Alkbh3 Lgals3bp Sfrp4 Zfp956 Synj2 Setd5 Psmc3 Slc25a18 Map3k5 Irak4 Sharpin Mtmr14 Zfp746 Naglu Ushbp1 LOC100912266 Tmem123 Bud31 Rpp25l
Khk Gabarapl1 Pan2 Med29 Cwc25 Tmpo Gak Cbx5 Map3k2 Tmeff2 Tmem68 Gatb Slc5a7 Rxrb Fbxo8 Smc6 Sptb Rab2b Rbm11 Psmc5 Arfgap3 Ilf2 Wdr37 Kpna6 Jmjd4
Cd44 Gtpbp10 Dgka Ppfibp1 Prpf40a Sacs Uchl5 Klhl35 Ccnt2 Zfp36l2 Cnp Elob Dpysl2 Polr3g Cep72 Apoo Snx12 Ppp1r8 Ogt Ntaq1 Bcs1l Cgrrf1 Tp53 Cfap20 Smim13
Sptlc2 Bambi Slc7a5 Sfr1 Wscd1 Rnf144a Decr1 Edn1 Rab7b Ubfd1 Meis1 Foxo4 Tamm41 Wbp4 Helq Edem2 Ncbp3 Emc8 Rsbn1 Riok2 Mid2 Scn2b Stard9 Pnn Gripap1
Adgra2 Ipo5 Topbp1 Clk3 Lamtor2 Zcchc9 Timeless Ing5 Capn15 Mpdu1 Npdc1 Rrm2b Cuta Slc38a10 Parp8 Btg1 Tbc1d1 Prpf8 Zbtb24 Mok Rbm4 Ythdf2 Atp5f1c Agl Pdxk
Rassf1 Ccnk Virma Ric3 Sf3b1 Cdk20 Becn1 Efs Pclo Tle3 Basp1 Gtf2e2 Dync1i2 Midn Creg1 Parg Marchf8 Nabp2 Chrac1 Slc14a2 Lhx4 Adam11 Uba1 Cdk5 Smarca2
Rdh11 Rtkn2 Plxnb2 Ssna1 Elac1 Snrpd1 Rcan3 Adamts8 Casp8ap2 Spns2 Slc25a38 Pes1 Cdk2 Igf2bp3 Mrps18c Cdc5l Chchd1 Thap12 Fars2 Aldh3a1 Cntn1 Hsd11b1 Mtf2 Tbc1d14 Nphp1
Yod1 Fuca1 Mapkbp1 Traf7 Dhx40 Trmu Ell Smim8 Utp25 Stim1 Pop4 Timm9 Sec61b Strn3 Slc9a9 Psmd6 Nolc1 Max Arih1 Cwc27 Hebp2 Ppp1r14c Grid2ip Cramp1 Troap
Snx7 Nsfl1c Ppil2 Slc17a6 Ppp1r15a Adam15 Tpt1 Fmo9 Tbk1 Lcmt1 Ube3d Tchp Sugp2 Cenpa Ncaph2 Mfsd6 Mrpl20 Coq9 Chchd3 Cry1 Ppara Cep135 Tcof1 Eef1g Alg14
Depdc5 Enox2 Ddt Gng5 Gid8 Tspan12 Arf1 Nhlrc4 Sdr42e1 Nsun5 Cenpu Bak1 Id4 R3hdm2 Atosa Wdfy2 Septin2 Gsk3b Zfp467 Mppe1 LOC102551497 Cep192 Nell2 Hey1 Chaf1b
Mre11 Plec Stard7 Irf2bpl Efhc1 Golga2 Slc30a5 Ap3m1 Mnt Nfyb Sidt2 Naa50 Yju2b Rcan1 Pfdn1 Spag7 Zfpl Ptgr3 Ints8 Zfand1 Zrsr2-ps1 Wwc1 Il18r1 Prkx Actrt3
Wnt7a Tmem230 Klhl20 Pcid2 Zdhhc15 Vps13a Dnai1 Pals2 Qdpr Pla2g2c C10h17orf100 Tiparp C9h2orf69 Slc20a1 Insr Foxp2 Nucb1 Pmp22 Gramd1a Lcmt2 Dbt Spryd3 Krtap12-1 Odad3 Abca2
Thumpd3 Fignl1 Sirt5 Recql5 Dhdds Cmtr2 Arl4d Dhx16 Pdzd11 Uqcc4 Lims1 Lrrc47 Apmap Gcfc2 Zwilch Pank4 Tmem82 Wdhd1 Tnrc6b Nudt12 Esd Stk36 Wars2 Lars1 Abhd3
Lrp11 Ash2l Dap3 Zcchc17 Ints10 Map4k1 Macroh2a1 Cav1 Birc6 Mrps11 Rnase4 Med17 Tasp1 Ankrd17 Rbm4b Recql4 Rprm Trappc4 Ccz1 Tm9sf1 Srsf9 Cox16 Stk40 Tpk1 Phtf2
Abhd18 Ssb Pbx4 Lnx1 Agpat1 Sirt6 Frmd6 Vps45 Dram1 Dnajc24 Ddx31 Acbd6 Rpgrip1l Adat1 Laptm4b Lrtm2 Psmb3 Cxxc4 Tbl3 Usf1 Rgl1 Tmem179b Ephb1 Ddx49 Ccdc181
Mrpl48 Taco1 Spc25 Zfp689 Ngrn Camta1 Det1 Lmo4 Acads Slc9a8 Rpl15 Polr3e Zc2hc1a Mrpl18 Eipr1 Btn1a1 P3h1 Nfx1 Oscp1 Cdh13 Slc25a19 Bbs7 Slc40a1 Lsm11 Trappc1
Tuba3a Ube2d2 Xrra1 Htr5a Scaf8 Paxbp1 Kifbp Rpl19 Scn1a Nfkbia Pih1d1 Large1 Prnp Clcn3 Krr1 Wdr73 Ighmbp2 Chmp5 Mrps6 Ide Nudt8 Ddx42 Mon1b Ptpru Nudt2
Ddx23 Mrpl4 Strada Nus1 Nkapd1 Cox15 Pdzph1 Smc2 Wdr53 Zdhhc9 Tmem80 Zfp800 Glmp Pik3r4 Map2k5 Fxn Ilf3 Tnfrsf21 Slc4a2 Chd6 Atg16l1 Gdap1 Pnrc1 Dhx33 Ints5
Ulk2 Rnf141 Psmc1 Cstf1 Cilk1 Hapln1 Osbpl8 Arid2 Gtf3c4 Cers5 Atad1 Dnajc14 Tmem126a Rpn2 Hsd17b7 Fam216a Cdnf Kcnma1 Mrpl58 Lipt1 Gapvd1 Rabl2 Sema4c Shld2 Txnrd1
Crat Ddx3x Frs2 Cherp Dusp8 Kctd21 Sp1 Cfap119 Ctbp1 Araf Nelfa Katnal2 Snap47 LOC100912365 Ube2d1 Crkl Stk17b Sapcd2 Gbe1 Disp2 Ercc1 Atxn2l Nfkb2 Stam Zfp35
Bod1 Slc46a3 Ufsp2 Rpl27 Bud23 Vamp5 Ffar3 Cpeb3 Tcp11l1 Ube2j2 Cbfb Yif1a Golph3l Rnaset2 Mef2a Map2k7 Qprt Coq5 Akr1c12 Nup93 Msmo1 Nr2c1 Cfap184 Slc41a1 Ap5b1
Blzf1 Or1d2 Dcaf11 Myo18a Ppp2r5b Cttnbp2nl Ptpn21 Stx16 Gpank1 Ankzf1 Limk2 Ankrd49 Tmem165 Ankrd37 Chrna7 Pde4b Inava Nt5dc3 Mkx Ints2 Pnpla3 Crem Shpk Ubr7 Psmd4
Fam204a Rev3l Atp6v0c Tmem138 Asmtl Hipk1 Zfp84 Lrrc73 Fadd Slc43a2 Mfhas1 Scand1 Mylip Sf3b4 Snrpg Zfp248 Cyb5r4 Idh1 Nop16 Gpatch2l C2h5orf22 Tmem278 Zfp593 Hamp Dnajc10
Fancm Hnrnpdl Mtco1 Gid4 Gmppb R3hdm1 Ddhd2 Tmem209 Fez1 Rxylt1 Ap4e1 Slc16a13 Cacng7 Zswim2 Rnf25 Mrps24 Kntc1 Scrn1 Rasd1 Cecr2 Hspa9 Cdca3 Oat Hspb3 Ing3
Mkln1 Myd88 Dhfr mt-Atp8 Bmp2 Maneal Slc25a11 Lclat1 Mblac1 Hapstr1 Arhgap18 Nop56 Timm21 Marchf3 Bsdc1 Eif2b1 Hnrnph3 Arhgef7 Rbm6 Taf9 Prorp Htr2b Kctd1 Whrn Rnd3
Tnfaip8l3 Srrm3 Runx1t1 Iah1 Gpr180 Rps12l4 Npm1 Rpe65 Klhl25 Rarg Lpar4 Fibp Gabra2 Pomt1 Ccdc191 Tsr2 Zfp458 Nr2f6 Slc15a4 Pctp Denr Endov Chd4 Cimip2c Gtpbp2
Samd4a Aldh16a1 Fam193b Ccdc66 Dcp1b Comtd1 Engase Foxred2 Rhbdd2 B3gat3 Ube2ql1 Prom1 Exoc4 Ndufa13 Brd10 Oser1 Pcm1 Rbm18 Bad Agbl5 Lemd1 Birc7 Pdp1 Supt6h Fam120a
Pcdha4 Psen2 Carhsp1 Kctd5 Septin7 Stx2 Pacc1 Ptpa Klhl40 Nkain3 Ptprd Cdt1 Zfp13 Phaf1 Fbxo31 Trmt11 Mettl21a Arl1 S100a3 Pdgfd Tgfbrap1 Txndc9 Drc8 Anapc11 Mbd2
Adat2 Cgn Ncan Glrx Rhpn1 Nit1 Stx18 Vps39 Gnpat Tcea1 H1f10 Mrps15 Ubxn10 Pxmp4 Kctd13 Gpr137c Pip4p1 Ctu2 Rbm28 Smurf1 Emc7 LOC100910554 Lrp10 Bora Fnbp4
F5 Emc4 Chd7 Rpl10 Igsf11 Hnrnpd Tmem185b 2700097O09Rikl Smim12 Akr1b1 Mx2 Pmp2 Zfp90 Magt1 Fbxo42 Plpp3 Mlh1 Pcdha10 Pi4ka Strn Csnk1g2 C3h9orf78 Pdk2 Tmem60 Mta1
Pvalb Slc6a6 Ppp3r1 Mthfd2 Tap1 Myh9 Sdad1 Ddx19a Lars2 Eef2 Zfp451 Pinlyp Btd Nle1 Zc3h18 Tek Cfb Nuak1 Stag2 Sult2b1 Ddx20 Ascc1 Fbxo9 Arhgap1 Dnaja3
Napepld Samhd1 Smim10l1 Trak2 Slc25a37 Lztr1 Ldb1 Rplp1 Ylpm1 Syt14 Arg1 Sort1 Snx24 Alcam Zfp830 Cisd1 Nt5dc1 Rps3a Eva1c Btbd3 Rwdd2b Chdh Sez6l2 C19h19orf53 Skic8
Ptp4a1 Dock1 Prcp Cxcl6 Arhgef12 Camlg Manf Col9a1 Mfsd1 Srsf3 Exosc6 Flcn Dot1l Ctnnd1 Ddx28 Ston1 Ostc Mtnd2 Lama4 Slc37a4 Rexo5 Ccdc163 Spdya Sorbs2 Lrrn3
Mitf Klhl28 Rab5b Atp2a2 Commd3 Nupr2 Ankrd44 Nedd4 Ca8 Anxa4 Rabgap1l RGD1561817_predicted Cyp1b1 Rffl Prdm1 Hist1h2bq Urod Sgk1 Sec24d Mzf1 Slc30a6 Megf11 Lrfn4 Usb1 Prkab2
Cbln3 Abcb8 Chmp6 Vapb Nsmce4a Lrfn5 Matr3 Hacd2 Nat1 Spry4 Alkbh5 Ift122 Zfp148 Shisa5 Pls3 Crip1 Rnf122 Actn4 Ints14 Tbc1d30 Rpa3 Chrm5 Pth2r Zbtb5 Ankrd2
Slc27a4 Lix1 Rassf10 Pgm2 Plrg1 Emg1 Tstd3 Dctn6 Ccm2 Akt3 Zfp110 Lamp1 Atl2 Sf3b2 Parp6 Deaf1 Rgs8 Scd2 Rassf8 Mtmr10 Med1 Etnk1 Cxxc1 Abhd14a Kif6
Vta1 Scel Taf7 Nipsnap1 Arx Zcchc3 Zfp772 Hmgn2-ps4 Crmp1 Dnajc5 Tbc1d17 Nkpd1 Rasal2 Klhl32 Nap1l4 Mrpl1 Kif3b Mast4 St8sia1 Erich1 Ppa2 Hephl1 Drap1 Septin4 Disp1
Mlip Rpl28 Tbx2 Plekha1 Inpp5a S1pr2 Wdr3 Fut1 Gatad2a Med30 Rpl12 Twnk Grk5 Atp6v1a Pi4kb Kif4a Nmnat2 Lrrc41 Gask1b Mkrn2 Pla2g2e Rad51d Abracl Vti1b Olfm2
Ccdc87 Asf1a Rpl11 Abcc5 Unk Fzd4 Egln3 Mgmt Lig1 Brap Coa7 Zdhhc1 Rapgef2 Tmem98 Abcb4 Abhd4 Tas1r2 Bhlhe40 Tmem236 Glt6d1 Ngdn Ubap1 Cox6c Kcnk10 Stx8
Fam219a Exosc2 Ebag9 Hdip1 Pdgfrl Fam149b1 Klhl17 Cdipt Tmem129 Srgap3 Tm9sf4 Hadha Dzip1 Pcyox1l Ston2 Dctn4 Gstk1 Cacng2 Oip5 Ldah Entpd7 Xylb Camsap1 Slc11a1 Ccser1
Slc31a2 Erg28 Gdf1 Ippk Usp48 Mrc2 Slc27a3 Or10d5jl Fbll1 Rit1 Pfdn2 Selenok Fam50b Usp9x Nfxl1 Sat1 Cox11 Znhit3 Ppp2r5c Lrrc58 Rbms3 Pde1c Rasl11a Hdlbp Hnrnph1
Atrnl1 Uros Oxsm Gbp5 Gon7 Tyk2 Dipk2a Rbfa G6pc3 Zcchc8 Pigv Fbxo21 Kdm3a Sdk2 Prkab1 Abcd2 Lamtor1 Blvrb Qser1 Egr3 Syde2 Tyw2 Nectin3 Akap13 Ephb3
Irs1 Cd3e Psmb7 Kif22 Septin11 Rpl31l4 Yy1 Plgrkt Rbbp8 Apba1 Ythdf1 Bnip3l Adi1 Drosha Map4k4 Gipc1 H2bc12 Cimip7 Rnf14 Xrcc1 Vamp4 Casq1 Bcap29 Aldoa Mrps18b
Gsk3a Alkbh8 Rnf103 Cdkal1 Bcl2l13 Sod1 Hexb Pycard Tubg1 Psme3ip1 Dohh Kdelr1 Suv39h2 Trmo Lrrcc1 Pura Fastk Ndufs4 Dop1a Uimc1 Ap1s1 Trip12 Snx15 Vdac3 Tex261
Iqgap3 Slc35a5 Mast3 Dcun1d3 Bckdk Plaa Ece1 Clec16a Lypla2 Zfp207 Zfp787 Cox17 Psmd12 Xpot Wipi2 Zeb1 Prkra Tpm3 Rnf40 Rhog Etv6 Ext2 Cpsf3 Adamts3 Pigb
Fam193a Taf1b Chp1 Zc3h15 Ptpn2 Rtraf Nfkbib Cspg4b Trip4 Mrps18a Nipbl Pias4 Cnot3 Tomm34 Nup210 Rxrg Dynlrb2 Tdrkh Cmas Sh3bp4 Znf768 Mib2 Cntrob Bloc1s1 Vwa8
Stx4 Fbh1 Arfgap1 Rnf8 Pitpnb Cln3 Rfc3 Borcs7 Crot L3mbtl2 Tinf2 Tmem245 Fam234b Cstf3 Polr2g Tmem191c Hsdl2 Zfp688 Zfp94 Stat5b Aff4 Raver1 Csnk1d Iars2 Lman2l
Cd63 Gskip Eif3c Mtch2 Slc25a33 Hs3st2 Ppp1r3c Zfp24 Abtb3 Riok1 Slc4a10 Slc12a4 Dnajc3 Mkks Usp47 Uso1 Zfp428 Zfp709 Irx1 Park7 St18 Brwd3 Fam89a Smg5 Atp6v1c1
Tnfrsf19 Rad52 Kdsr Ric8b Ift20 Ciart Prdx1 Ncoa1 Akirin1 Tbx6 Apip Ifitm2 Rfx1 Rubcn Rps15 Cul2 Mfsd4b Rbm10 Dnajc1 Cdc26 Gpr83 Gclm Nr2f1 Dmap1 Tas1r1
Rpa2 Sarnp Cul7 Herc4 St13 Bmyc Haus3 Efemp2 Ccnd2 Gcnt1 Dyrk1a Capn7 Slco3a1 Kbtbd4 Sod2 Dnttip1 Alad Nsd3 Atp6v1g1 Zmat1 Rundc3b Crtc2 Pnp Ribc1 Bok
Zbtb44 Sqstm1 Tomm6 Nthl1 Nhlrc3 Rnf139 Amd1 Slc39a9 LOC362863 Gpx4 Stip1 Rufy1 Rabggta Pnpla6 Mobp Opn3 Herc2 Timm23-ps8 Ndufb5 Hist1h2ac Ctns Nup107 Slc33a1 Tut7 Dpagt1
Sik1 Nfya Dcaf13 Brox Bag1 Snu13 Trpc4ap Bcl7c Atf7 Dpy19l1 Nacc2 Desi1 Cpsf6 Brd7 Anxa7 Mx1 Prim2 Epg5 Mdga1 Tmco1 Ube2n Ece2 Api5 Hikeshi Hk2
Mafa Dlgap1 Spata17 Cdc7 Ywhah Gen1 Usp3 Psme2 Imp4 Mrps5 Armc6 Spire1 Tomm40 Mtnr1a Tbc1d31 Gnb2 Ddx39a Serpini1 Fos Cog1 Plppr5 Slbp Mims1 Mapk1 Sez6
Mrps12 Rasgrp3 Mt3 Vps50 Tspan1 Bola2 Tatdn2 Nt5c3b Tmed1 Zfat Ppih Cmtm5 Ube2e1 Ogfod2 Fam161a Dusp10 Zfp764 Akap17a Hepacam Abhd8 Mrpl55 Nck1 Gata3 Ednra Kmt2b
Adsl Stoml2 Sufu Pik3r1 Tfip11 Flot1 Alg3 Lrrfip2 Fam131b Tmem38a Aspscr1 Hsf1 Bcas1 Cant1 Tmem186 Bsn Gls Hdhd5 Dnajc4 Nme5 Angptl1 Abt1 Noa1 C1qtnf5 Atp5po
Etf1 Vps37a Far1 Lamc2 Foxk2 Pak2 Dop1b Gtpbp8 Cldn24 Asphd1 Zmiz1 Klhl10 Pdcd10 Psap Rpl26 Hcfc1 Nudt5 Nit2 Srms Trabd Zdhhc4 Dclk1 Gpaa1 Pin1 Slmap
Als2 H2ac12 Rab5c Mlec Nup155 Aloxe3 Sbno2 Wdr59 Nbas Synpo Nap1l5 Hba1 Kin Neil1 RT1-T24-4 Ppp6r3 Serp1 Gstm2 Megf9 Pou4f1 Zfp597 Inip Btrc Commd4 Crebrf
Plpp7 Psmc6 Tfeb Zbtb26 Limk1 H1f8 C5h1orf141 Mpp2 Klhl8 Psma3 Abcg2 Cdc16 Tbc1d10c Abhd15 Sft2d1 Chchd5 Bard1 Cldnd1 Mix23 Atp6v1h Bckdha Sirpb3 Sh3pxd2b Exd1 Ubl3
Rpl23a Tmem220 Jhy Chpf Hs3st1 Msl1 Cbl Zc4h2 Sgsm2 Zfp707 Ell2 Cpsf7 Galnt17 Pfkm Arl6ip4 Snapc1 Enpp2 Gpd1l Synj1 Ypel2 Ccnf Son Fam115e Pgam5 Golga3
Pknox2 Tsc2 Slc35a3 Tmtc4 Avl9 Rpl9 Smc4 Lonp2 Icam5 Exph5 Ndrg2 Nkrf Zfp706 Arfgef1 Wiz Nup50 Otos Bckdhb Snx30 Zranb2 Tanc1 Mars1 Ppm1a Gpsm2 Ksr2
Hspa8 Arl14ep Adamts7 Dnttip2 Rab11b Fdps Gusb Igtp C1h11orf58 Esf1 Rnpc3 Gtpbp3 Parn Crls1 Afg2a Phf23 Polr3k Tmem167b Cenatac Slc2a4 Tnk2 Mrpl46 Fads1 Ubr2 Mcee
Pdzd9 Cdca4 Cggbp1 Cat Nrcam Zbp1 Zfp263 Mrps26 Fgf9 Angpt1 Pramel36 Sumo2 Ints13 Slc2a1 Farsa Rbks Stxbp5 Wdr46 Ehd1 Tmem59 Dlgap5 Tmem147 mt-Atp6 Prkag1 Usp25
Grap2 Atpsckmt Chchd4 Rad18 Map3k13 Psen1 Mgat5b Kcnip3 Npr2 Slc25a1 Tmem242 Zfp202 Map9 Paf1 Atad2 Fam181b Pex16 Gpm6b Ufm1 Acad10 Trim68 Bcl2l1 Cep78 Akip1 Sh3kbp1
Pnpla4 Plod3 Rer1 Dpp7 Adprs Ugt2b34l1 Ccnd1 Arl10 Tnpo2 Marveld2 Nme2 Lpcat3 Pate10 RT1-Db1 Ybx1-ps3 Slc2a13 Lnp1 Tmed3 Kalrn Nelfb Sympk Tspan13 Ubl7 Arl6ip1 Pdcl3
Ppef2 Bcl9l Cyb5d1 Mettl2a Kcna5 Rps6kb2 Morn4 Faap20 Dusp5 Shank1 Commd2 Snrnp35 Nppc Sirt3 Zic3 Fam53a Rangap1 Armh3 C5h1orf159 Man2a2 Cstf2t Taf13 Twsg1 Txnip Atp7b
Adgrl1 Yrdc Dnajb13 Lysmd1 Suds3 Pcdhb11 Eepd1 Edc4 Ppil3 Lurap1l Dock6 Rtn3 Crtac1 Adnp Ccdc86 Caprin1 Ccdc107 Jpt1 Taf2 Mecr Plce1 Zc3h10 Mterf2 Rspry1 Med25
Tnfaip8l1 Cox5b Hps4 Rflnb Nrxn2 Efcab11 Snap29 Snrpf Akap9 Zfp691 Letm1 Ets2 Ttc39c Ctu1 Rpusd4 Pogz Ndor1 Ppp2r2d Mei4 Rab6a Anapc4 Ttc5 Cct5 Copg1 Liat1
Atxn7l1 Ppid Hltf Eif2b4 Dbp Sfswap Tmub1 Slc25a24 Pkia Tex2 Abcf2 Dbndd2 Slc34a2 Zmynd8 Slc25a46 Mtch1 Ppox Calcrl Smim3 Plekhg2 Slc5a6 Mdc1 Rala Fbxl19 C1ql3
Nr4a3 Atp5f1b Scgb1c1 H2az1 Nudt6 Ip6k2 Haus8 Fen1 Slc1a6 Fdxacb1 Lcp2 Klf13 Lzts1 Tango2 Gtf3c1 Apbb1 Lcn9 Banf1 Mrpl15 Hspbp1 Daglb Ndufaf5 Zdhhc8 Prkcb LOC500877
Map3k10 Esrra Egr2 Rogdi Rhoj Sf3b5 H1f5 Setd2 Tns1 Tmem50b Kcna10 Ndufv1 Cdk6 Fnip2 Ttc19 Pou3f4 Hexim2 Itgb1 Timp2 Gcat Alms1 Pink1 Naa38 Phka1 Tmem97
Ino80c Eef1b2 Gtf3c3 Fuz Phax Hist3h2ba Jmjd6 Gtf2e1 Plp1 Cox20 Sec14l1 Ddi2 Siah1 Gspt2 Vps11 Mtg1 Zfp641 Ndufaf6 Eif2a Picalm Gramd1c Abhd17c Zdhhc17 Ttc27 Cep290
Fancg Gcsam Mgat1 Lmbrd2 Cep63 Zup1 Tmed10 Erc1 Dux4 Tacc1 Zfp410 Mcm3ap Ganab Tbc1d12 Trappc11 Stam2 Pcdhgc3 Atp5mc2 Dnajb11 Trim9 Gfpt1 Jak2 Bet1 Smtn Map2k2
Ptpn7 Klhdc3 Inpp5e Cdk5rap2 Rela St8sia4 Npc2 Zeb2 Chek2 Polr3b Tmem223 H6pd Mycn C10h16orf90 Fhip2a Iqch Nol4 Pofut3 Gsta3l1 Crygd Shcbp1 Med14 Higd2a Nap1l1 Plk2
Cct7 Skp1 Top3b Prdx5 Socs4 Khdrbs1 Slc2a8 Braf Cep120 E2f3 Uba5 Ddx50 Ptpn12 Cmtr1 Osgepl1 Sh3bgrl Ermn Ppp2r1a Gins1 Ntrk1 Anks1a Tbc1d22al Mccc2 Dguok Sema3d
Dpcd Syt1 Lrrc4b Rcn1 Rrp8 Tfpt Entpd2 Prkcg Fam149a Cdkn1b Rhot2 Adamts17 Enpp3 Sppl2a Tulp3 Arhgap22 Ddx24 Panx1 Ankh Ermp1 Neurl4 Pradc1 Fmn1 Odc1 Ddx10
Ssbp1 Sertad1 Zc3h14 Npvf Rpl27a Palm Usp14 Arid3a Chmp3 Nme3 LOC102555635 Spindoc Cnksr1 Sertad4 Lsm14a Dlg3 Nol9 Scgn Tlcd1 Phlpp1 Ormdl2 Zmynd19 Ccdc82 Map2 Tmem141
Dhps G0s2 Fam32a Gtf2i Plcd4 Rpl30 Wdr83os Tex22 Lsm8 Tmem212 Thrap3 Tmlhe Irf2bp1 Uhrf2 Rpl24 Slc67a2 Epb41l4a Golga7 Ptrh1 Mpv17l Prob1 Tra2a Zc3h8 Iqgap2 Dnase1l1
C12h12orf76 Rgs22 Brd8 Rnf215 Smim11 Mvb12a Ap4m1 Atg4b Herpud2 Lrrtm4 Tlcd5 Tsn Or2k2 Nr1d1 Rhbdd1 Gnai3 Snx11 Me1 B4galt6 Mrpl28 Ppm1j Olfml3 Casc3 U2surp Txlng
Cdc73 Mcts1 Tmem100 Myh10 Fam98a Nudt15 Nxpe3 Calb2 Id1 Plscr3 Clcn7 Slc71a2 Tbc1d7 Dhrs1 Fastkd2 Man2a1 Ccdc85a Rpl10a Copa Ice2 Zdhhc18 Iqce Pcdha9 Polr2k Focad
Synm Lfng Dctn2 Rrp1 Cdc42ep3 Nxf1 Zfyve26 Timm13 Mafg Clcn4 Lto1 Tnik Slc1a4 Dmtf1 Rchy1 Syt7 Arpc1a Rbl2 Slc33a2 Airim Pcdhga7 Vcp Carns1 Ice1 Il17d
Nfkbiz Asl Dnajb9 Nipsnap3b Ntmt1 Asns Ddc Fimp1 Foxa3 Zfp386 Secisbp2l Swi5 Pcdhac2 Xrcc6 Chac2 Ndufb3 Tnr Tas2r126 Tmem106c Rabl3 Acot3 Rbbp5 Pgap2 Ftsj3 Arpc5l
Alyref Garre1 Gtpbp4 Spats1 Ugp2 Rbbp4 Akr1c19 Dst Ddx18 Pdzrn4 Cobll1 Adk Tsr1 Zw10 Hbp1 Aimp1 Ikbkb Acad9 Magoh Sh3glb1 Srfbp1 Cald1 Appbp2 Adck1 Ubash3b
Slc25a13 Apeh Zswim7 Apobec3 Map1lc3b Pdk4 Ccar2 Coxfa4 Mcfd2 Grpel2 Baz1b Cd247 Exoc5 Kcnh5 Triqk Nr4a2 Gls2 Otud1 Farsb Stxbp6 Rps5 Rpp38 Gpr137 Cox18 Exosc4
Uchl1 Srsf7 Klhl22 Kptn Cds2 Lsg1 Mlycd Phyh Zfp280d Rbm22 Lmtk2 Adrm1 Antkmt Ubtf Hps5 Hao2 Kdm4a Epb41l3 Xrn1 Nf2 Ywhag Clcc1 Pwp2 Gtf3c6 Srgap1
Six4 Cyp4f17 Elof1 Zmynd11 Ndufs7 Ppm1d Mea1 Zfp189 Maf1 Enkd1 Smim26 Pbx2 Mrps14 Myadm Ccdc88c Gbx2 Ccdc159 Nxt1 Atp5mc3 Gpam Asrgl1 Grk4 Dpy19l4 Gys1 Kat8
Hmgcl Ier3 Pld1 Myrf H2ac20 Smarcc2 Emc3 Derl2 Trip11 Olr1 Dhodh Cgref1 Mdm2 Nek1 Borcs5 Epc1 H3f3b Elmod1 Cep104 Smoc1 Ddx56 Stox2 Tent2 Lsm12 Hmg20b
Snrnp200 Phyhd1 Zfp68 Ap5s1 Cdc25a Mcm7 Glod4 Sox5 Emsy Brpf1 Lpar6 Obi1 Psd3 Ppp1r1c Mta2 Rad51 Polr1h Fahd2a Secisbp2 Rpl22l1 Tmem270 Spa17 Vegfa Fzd5 Eif1b
Sars2 Phf3 Ubqln2 Ddx21 Pacrgl Tsc22d1 Hepacam2 Ddost Taok2 Gna11 Scrn2 Pcbp4 Zfp775 Rbms1 Mavs Ddx52 Trmt1l Orai3 Arl8b G2e3 Ginm1 Steep1 Sspn Cyb5a Prim1
Agr3 Zgpat Sec11c Pigp Cited4 Rfx3 Ap1b1 Idh3g Eif2s1 Tigar Mon1a Crnkl1 Nlk Pet100 Abtb1 Shc1 Lamtor4 Senp3 Dapk3 Mxi1 Cyc1 Kif18b Ankhd1 Slc35d1 Mboat2
Osbp2 Hdac4 B4galnt1 Lhpp Wfs1 Mcoln1 Mrps33 Man2b2 Lin37 Ccnb1 Gxylt1 Ndufc1 Ptges3 Stk25 Rmdn1 Ddx27 Snip1 Srrm4 Calr Kifap3 Rab11a Ttc21b Usp24 Mzt2 Cwc15
Rap1gds1 Rgs2 Cad Fbf1 Scn3a Coq6 Psmc4 Gtf2h2 Rufy3 Ttc4 Ndufa2 Dip2b Tars3 Qki Ttc21a Rbpj Npat Timm44 Pdia3 Ndufab1 S100pbp Metap1 Ro60 Pdk1 Ripk1
Atg16l2 Itpa Otulin Thap11 Hint2 Snx16 Rpl32 Poll Cdca2 Dusp23 Tvp23a Dmd Svip Kif16b Isca2 Spag17 Psmd3 Hes5 Tmem268 Slc39a13 Qtrt2 Zfp213 Gadd45a Sf3a2 Tmem87a
Ddx6 Riox2 Emd Dnah5 Exosc3 Spring1 C1qtnf7 Cp Rbm17 Dclk2 Vmp1 Tmub2 Oma1 Olfm3 Ttpal Rnh1 Wee1 Rfx7 Ssmem1 U2af1l4 Nova1 Smad7 Spcs2 Syngr1 Siah2
Rps7 Osbpl5 Maf Cdan1 Slitrk2 Smpd3 Gtf2f2 Atox1 Akt1s1 Vsig1 Lypla1 Dnajb2 Vamp3 Rras2 Cand1 Zfyve27 Fbxw5 Zswim8 Gal3st2 Slc48a1 Ctdsp1 Scn2a Abca8a Myc Fam76b
Raet1e Ilk Zc3h12c Dock9 Sbds Slfn9 Ptpra Flt3lg Rabac1 C4h2orf42 Fgfr3 Mrpl12 Fip1l1 Vtn Hibadh P4hb Atf2 Ampd2 Pno1 Hspbap1 Ing2 Idh3a Smarcal1 Ndufa9 Xab2
Lrp8 Gdi2 Scn4a Ddx17 Idnk Phf20l1 Stk32a Ppp2r3a Iscu Hook2 Ireb2 Tafazzin Ift22 Gpld1 Klk6 Rfesd Rpl36a Parl Dact3 Pde4a Tmem198b Rfxank Mettl26 B3galt4 Jkamp
Wdpcp Lipt2 Wdr31 Rpia Ank3 Xbp1 Rab22a Dcun1d5 Yaf2 Cep97 Pdcd4 Trim28 Tspan8 Eny2 Fam171b Epn2 Ano2 Mrpl44 Psapl1 Mrpl17 Colec11 Rnf2 Uqcrc1 Znhit6 Mtmr3
Nup153 Jtb Pde10a Atf6 Zdhhc24 Zfp91 Mr1 Brms1l Zbed3 Htr2a Clec3b Nadk2 Shld1 Thap1 Trnt1 Ap2m1 Spata6 Slc16a1 Rras Adh5 Dtymk Dffa Cacna2d1 Il17f Lin28b
Fcamr Rbm7 Irf1 Coa4 Rhno1 Sel1l Nav1 Ago2 Dennd1b Hmces Cfl2 Cfap210 Triobp Alg10 Enpp4 Siral1 Cdh20 Pcdhb4 Atad5 Vps18 Ankle2 Smim19 Gpx7 Rps6ka2 Olfm1
Ccdc32 Nol11 Tp53rkb Fgfr1op2 Tyw1 Tceal9 Hip1 Zbtb4 Tom1l2 Cnnm2 Ankib1 Supt4h1 Specc1l Bahd1 Efcab14 Cdadc1 Spock2 Phpt1 Frmd4b Gng14 Atad2b Srsf11 Psmd5 Kif18a Cd2ap
Zmat2 Fchsd1 Rpl4 Ccdc71l Irf7 Fam151b Eif2s3 LOC680222 Npc1 Dgkz Hapln4 Phc3 Thbs1 Scamp5 Med28 Cdc27 Cope Polm Cnpy4 Pkmyt1 Sec16a Usp31 Ets1 Lin52 Ppp1r12c
Usp8 Aldh8a1 Scg2 Cdc23 Spata1 Rbak Nudt16l1 Dnajc27 R3hdm4 Lrrc2 Bace1 Sv2a Cacybp Nmnat1 Pde2a Fndc1 Sall1 Rexo4 Six5 Prrt4 Nusap1 Cyp2d5 Nfkbil1 Slc25a12 Pik3c2a
Gadd45g Tmem132e Depdc1b Dpp6 Wnt4 2810025M15Rikl Pak4 Hba-a2 Tmbim1 Atf6b Mapk8 Harbi1 Ghdc Rnf111 Tpm1 Flvcr2 Ube2z Pygb Slc7a6os Rab30 Tbc1d22a Arhgap11a Rnasek Tmem161b Eif3d
Pnma2 Commd8 Ccdc97 Tmem86a Pcdha6 Ube2l3 Fbxo16 Bpnt1 Atp6ap1 Pak1ip1 C3h11orf91 Cryz Ppp3ca Dll3 Nmd3 Ccnc Cc2d1b Smarcc1 Rpl17 Rfc2 Zfp367 Rexo1 Elavl2 Ptprj Arel1
Fga Glt6d2 Nxnl1 Ndufa12 Nop9 Fbxo46 Psmd13 Mrpl16 Gnpnat1 Ttc7a Mmachc Nfe2l1 Birc2 Letm2 Dnajc30 Usp30 Zfp954 Stt3b Bcl6 Sh3bgrl2 Tent5a Stx7 Zfand4 Stmn1 Os9
Tomm7 Ddx47 Usp16 Pdhx Lef1 Necap2 Nsrp1 Dhx35 Hsp90b1 Agtrap Srp54a Chordc1 Hyal3 Timcc Chd1l Polr2c Cnrip1 Hint3 Cop1 Pbx1_predicted Ibsp Gorab Zer1 Slc12a5 Ppp1r15b
Pkd1l2 Otulinl Ccng2 Mfap3 Zfp384 Etv3 Slitrk1 Prr18 Mrrf Gcc2 Hspa13 Parp1 Fchsd2 Gin1 Rrm2 Ubap2l Utp11 Tmem131l Stat1 Acadvl Rpap3 Tdrd7 Phb2 Kpna5 Tubgcp4
Zbtb10 Hacl2 Pfkfb4 Dnajc12 Samm50 Rbck1 Kdelr2 Kdm1a Sema3c Prepl Arfgap2 Ndufb10 Slc35e3 Rad17 Cenpf Rbms2 Arhgap20 Sack1d Igsf6 Ddb1 Gemin6 Nat2 Tmem250 Polq Sh3bgrl3
Prdx2 Gapdh Prpf18 Clip1 Nadsyn1 Fth1 Pcyt2 Pyroxd1 Wdr83 N4bp2l2 Plekhm3 Polr3f Tada2b Ramac Uap1l1 Wrnip1 Trmt5 Ap1s2 Tpgs1 Arhgap10 Golga4 Slc35g1 Mbd4 Thbs3 Rnf10
Gorasp1 Polb Bloc1s2 Bcl2l11 Ppp5c Gstz1 Dstyk Erlin2 Zfp707l1 Mrpl27 Spata13 Rnf123 Supt20h Eml2 Nrip2 Alg13 Cdk5rap1 Dtl Wdr90 Adam12 Itgb8 Pierce2 Tbrg4 Ppp1r9a Mtpap
Tmem126b Map2k6 Aplf
